erythroleukemia
Danio rerio, Alliance of Genome Resources disease annotations

An acute erythroid leukemia characterized by the presence of at least 50% erythroid precursors and at least 20% myeloblasts in the bone marrow.

Identifier: DOID:0080916
Synonyms: Acute Erythroblastic Leukemia; acute erythroblastic leukemias; acute myeloid leukemia, M6; Di Guglielmo's Disease; Di Guglielmo Disease; Di Guglielmos Disease
Parent terms: is a myeloid neoplasm; is a acute erythroid leukemia
Evidence codes: IEA electronic annotation

Associated genes (1):
- gfi1b (growth factor independent 1B transcriptional repressor): marker via orthology, IEA based on GFI1B (Hsa)
